Vascular endothelial cell growth inhibitor (TNFSF15)
Therapeutic Target Database, clinical trial target

Gene: TNFSF15
Synonyms: Tumor necrosis factor ligand superfamily member 15, secreted form; Tumor necrosis factor ligand superfamily member 15; TNFSF15; TNF ligand-related molecule 1
Class: Cytokine: tumor necrosis factor
Function: Receptor for TNFRSF25 and TNFRSF6B. Mediates activation of NF-kappa-B. Inhibits vascular endothelial growth and angiogenesis (in vitro). Promotes activation of caspases and apoptosis.

Drugs by highest clinical status
Phase 2: PRA023; TEV-48574
Phase 1: PF-07261271
